# Scrapie

Organism: Mus musculus
Source: miEAA, MNDR precursor

microRNAs (14):
mmu-mir-370, mmu-let-7b, mmu-mir-338, mmu-mir-191, mmu-mir-181a-1, mmu-mir-146a, mmu-mir-203, mmu-mir-320, mmu-mir-339, mmu-mir-337, mmu-mir-139, mmu-mir-342, mmu-let-7d, mmu-mir-328
